Organism: Homo sapiens
Source: ChEA3 tissue library, urinary
Content: genes co-expressed with the factor in samples of this tissue

Co-expressed genes (300):
F8A1, SNAPC2, PEX39, SMIM29, BCL7B, CAPNS1, COTL1, RTL8A, UBALD2, MOSPD3, TREX1, RP11-34P1.2, LYPLA2, RHOG, ORAI1, POLR2L, PFN1, EHD1, CFL1, RPL28, AKT1S1, CDC37, DYNLRB1, HPCAL1, C11orf68,
TICAM1, FPGS, PPP1R18, ZYX, ACTN4, SLC10A3, FAM174C, LAMTOR1, ZDHHC12, PXDC1, OAZ1, CDK2AP2, RAB35, AC002398.9, SH3GL1, SCAMP3, ALG3, LASP1, GFUS, PMS2P10, RPS28, DDA1, ARPC4, MYDGF, KLF16,
CYB561D2, TMED9, EIF4A1P4, SLC38A12, PSMB10, SF3B4, FXYD5, LMNA, BORCS8-MEF2B, PPDPF, RP11-512M8.5, FAM89B, TAP2, FN3KRP, CCND3, SLC25A22, CORO1B, LAMP1, EPHA2, MYPOP, SHARPIN, AC018738.2, SNRPGP2, CAPZB, ZFPL1,
IKBKG, MAP2K3, HECTD3, YIPF3, IGFLR1, VPS37C, SAMD10, HMGA1P1, RP11-104G3.7, PSENEN, PIGT, TUBB4B, TRIM21, NCLN, NDUFAF3, HDGF, ST6GALNAC4, CCM2, BAX, CHMP4B, ADCK5, CSNK2B, DPP9, RNH1, CCDC107,
ARPC1B, SNX8, AP2A1, TRIR, RAB20, TSEN34, LSM10, C6orf136, NRM, RP11-51F16.8, DCTN3, BABAM1, SHISA4, FIBP, RGS10, RP11-692N5.2, SLC25A28, TUSC1, RNASEK, BACC1, CIB1, FZR1, ICAM3, PLP2, CTB-63M22.1,
APOBEC3C, CANT1, GPR137, PHLDA2, CIZ1, AC006386.1, AC012005.1, RALY, RPP21, PSME2, PEA15, LYSMD2, KPTN, OST4, SLC61A1, TMEM185B, ROM1, KIAA2013, ZNF296, ACTB, TOMM7, BCAR1, TALDO1, RGS19, VPS72,
FBXW5, DNLZ, TUBA1C, GPAA1, TWF2, CCDC85B, MAP7D1, PNPLA2, PHF19, BORCS6, CMTM7, RPS6KA4, SH3BP5L, TSSC4, RTL8C, TOMM34, AP3D1, KRT8P36, STX10, RP11-109L13.1, TRIP6, DCTD, CRTC2, KEAP1, ELOVL1,
DOHH, GNB2, DYNLL1, HGH1, RIC8A, TIMM8BP2, RELA, COMMD5, RPS2P32, C19orf53, GSK3A, URM1, PTCHD3P2, CARD19, KRT18P40, TMEM214, AP2M1, YKT6, POLR2E, GBA1, NAPA, ACD, CHMP1A, TRMT112, CTDNEP1,
TRADD, TRBC2, RUSC1, TAX1BP3, KCTD5, SLC52A2, PIEZO1, KRT18P28, DNAJC30, CST3, DRAP1, PLOD3, IMP4, KISS1, PPP1CA, COX17, NPC2, SDF4, CPNE2, CLIC1, FGFRL1, TMEM109, SART1, MYD88, GNA12,
APOBEC3H, YIPF2, HAX1, ADRM1, HSPBP1, RAB5IF, TSPO, TRIM26, TAF15, PPP1R11, CNPY3, SLC35B2, GNA11, EDF1, TRAF7, HSF1, HMGA1, SDF2L1, PRKACA, RP11-321N4.5, SLC35C1, BRMS1, TPD52L2, ZNF524, H2AC10P,
RAB11B, TBCB, HTATSF1P2, CYB5R3, ATP5F1EP2, STARD3, NUBP1, ETHE1, ARPC1A, CKLF, FLII, YIF1A, PSMA7, BANF1, SPACDR, RAB8A, NIBAN2, NACC1, PPP1R7, UBE2SP1, LHB, EMD, NHLRC1, DOLK, ARF3,
GPX1, ATP5F1AP2, PPP6R1, CTRL, AF277315.13, WDR18, PSMB4, CALR, GPSM3, MRPL34, DPAGT1, SHKBP1, CDKN2A, SSNA1, ATP5MC2, EIPR1, RWDD4P2, CGB8, APEX2, RAB5C, AP2S1, GTF2H4, SLC35A2, CDC20, RP11-298I3.5

Transcription factor: ATF5 (activating transcription factor 5)
